# GCC1

Organism: Homo sapiens
Source: Harmonizome dataset Pathway Commons Protein-Protein Interactions
Set type: interacting protein
Association: protein-protein associations from low-throughput or high-throughput protein-protein interaction data
Measurement: association by data aggregation

GRIP and coiled-coil domain containing 1. The protein encoded by this gene is a peripheral membrane protein. It is sensitive to brefeldin A. This encoded protein contains a GRIP domain which is thought to be used in targeting. It may play a role in the organization of trans-Golgi network subcompartment involved with membrane transport. [provided by RefSeq, Jul 2008] (NCBI Entrez Gene Database, 79571)

Genes (113):
SERTAD1 MTHFD2 DEXI PDAP1 AMMECR1L SRP19 PRR15 FBF1 EPB41L4A RPS28 NINL IPPK SPANXN4 CCDC85B TBC1D22B ZNF276 DYNC1I1 UBD ARL1 SPRR4 KLF3 VRK1 COIL SART3 CCNG1
KIAA1217 SPACA9 MCRS1 RPL39L INTS3 HYCC2 SRSF9 PIN4 GTF2I DNAJC8 PPARG MAP2 CYREN PCLO FOS HMGN3 PPP2R3B RPL22 AMOTL2 DUX3 NOC2L CTTN TERF1 SUPT16H RAD51AP1
SPOP IFRD2 HRAS CNOT8 KANSL2 NOPCHAP1 MAPKAPK3 TRIM44 APP SMARCD1 NR4A1 ASXL1 MAPKAPK5 TMA7 NOP16 HMGB2 TRIM29 RABEPK RPL29 DDX55 RPL23A ATN1 DENND6B CCDC28A ITSN1
OTUD6B C1orf35 ANAPC15 EIF1AY AURKA MSL3 PSMD4 SPC24 WDR5 SLAIN2 SRSF5 GLIPR2 TMEM252 ZNF239 CPSF7 CLIP4 NOL7 UBC EHHADH CALU POLB VCY RPL30 CSNK2A2 CEP57
TTLL7 ELOF1 KDM4D DRAP1 UBE2S IKBKG EBAG9 NCBP3 USHBP1 FGF12 GARIN6 CCNB3 C8orf33

Link: http://www.ncbi.nlm.nih.gov/gene/79571
